MP_ABNORMAL_RETROSPLENIAL_REGION_MORPHOLOGY
Mus musculus, MSigDB 2026.2.Mm, Mammalian Phenotype Ontology

any structural anomaly of one of the key brain regions required for cognitive functions, including episodic memory, navigation, imagination and planning for the future; the retrosplenial region can be divided into three parts, the retrosplenial granular cortex A, the retrosplenial granular cortex B and the retrosplenial dysgranular cortex; each subdivision of the retrosplenial cortex projects to a discrete terminal field in the hippocampal formation

Exact source: MP:0012489

Members (10):
- Wasf1 (WASP family, member 1)
- Npas3 (neuronal PAS domain protein 3)
- Tlcd3b (TLC domain containing 3B)
- Nfix (nuclear factor I/X)
- Chd7 (chromodomain helicase DNA binding protein 7)
- Pdzd8 (PDZ domain containing 8)
- Grn (granulin)
- Ppp4c (protein phosphatase 4, catalytic subunit)
- Magee2 (MAGE family member E2)
- Tbx6 (T-box 6)
